Organism: Homo sapiens
Source: Gene Ontology annotations
Aspect: biological process
Evidence codes: IEA electronic annotation; IMP mutant phenotype; ISS sequence or structural similarity

Genes annotated directly (2):
- NME2 (NME/NM23 nucleoside diphosphate kinase 2): involved in, IMP PMID:16862176
- SGPP1 (sphingosine-1-phosphate phosphatase 1): involved in, ISS; IEA

Further genes annotated to more specific terms (56):
- ROCK1 (Rho associated coiled-coil containing protein kinase 1)
- PKP1 (plakophilin 1)
- ELAPOR2 (endosome-lysosome associated apoptosis and autophagy regulator family member 2)
- NUMA1 (nuclear mitotic apparatus protein 1)
- REG3G (regenerating family member 3 gamma)
- DSG1 (desmoglein 1)
- ABCA12 (ATP binding cassette subfamily A member 12)
- ETV4 (ETS variant transcription factor 4)
- COPS3 (COP9 signalosome subunit 3)
- KRT14 (keratin 14)
- SHOC2 (SHOC2 leucine rich repeat scaffold protein)
- SPRR5 (small proline rich protein 5)
- KDF1 (keratinocyte differentiation factor 1)
- IL20 (interleukin 20)
- KRT84 (keratin 84)
- ZFP36L1 (ZFP36 like 1 zinc finger CCCH-type)
- ESRP1 (epithelial splicing regulatory protein 1)
- GDF3 (growth differentiation factor 3)
- ROCK2 (Rho associated coiled-coil containing protein kinase 2)
- VDR (vitamin D receptor)
- ALOX15B (arachidonate 15-lipoxygenase type B)
- ERRFI1 (ERBB receptor feedback inhibitor 1)
- SULT2B1 (sulfotransferase family 2B member 1)
- MAFG (MAF bZIP transcription factor G)
- DSP (desmoplakin)
- KRT15 (keratin 15)
- BMP4 (bone morphogenetic protein 4)
- KRT2 (keratin 2)
- ZFP36 (ZFP36 zinc finger CCCH-type)
- KRT10 (keratin 10)
- MACROH2A1 (macroH2A.1 histone)
- SFN (stratifin)
- MACROH2A2 (macroH2A.2 histone)
- SFRP4 (secreted frizzled related protein 4)
- REG3A (regenerating family member 3 alpha)
- HOXA7 (homeobox A7)
- TMEM79 (transmembrane protein 79)
- ERBIN (erbb2 interacting protein)
- TRIM16 (tripartite motif containing 16)
- PPARD (peroxisome proliferator activated receptor delta)
- EXTL3 (exostosin like glycosyltransferase 3)
- KLF7 (KLF transcription factor 7)
- FOXC1 (forkhead box C1)
- KRT36 (keratin 36)
- CYP27B1 (cytochrome P450 family 27 subfamily B member 1)
- DLL1 (delta like canonical Notch ligand 1)
- SRSF6 (serine and arginine rich splicing factor 6)
- AQP3 (aquaporin 3 (Gill blood group))
- MIR125B1 (microRNA 125b-1)
- MED1 (mediator complex subunit 1)
- OVOL3 (ovo like zinc finger 3)
- ZBED2 (zinc finger BED-type containing 2)
- MAFF (MAF bZIP transcription factor F)
- NCOA3 (nuclear receptor coactivator 3)
- OVOL2 (ovo like zinc finger 2)
- PRKCH (protein kinase C eta)

GO term: regulation of epidermis development
Any process that modulates the frequency, rate or extent of epidermis development.
Identifier: GO:0045682
Synonyms: regulation of epidermal development
Parent terms: is a regulation of developmental process
Regulates: regulates epidermis development
Child terms with annotated genes: regulation of epidermal cell differentiation (53); negative regulation of epidermis development (10); positive regulation of epidermis development (32)
